# PMC11295044-pnas.2403331121.sapp.pdf-219-FOXD3_FOXD3

Organism: Homo sapiens
Source: Harmonizome dataset Rummagene Transcription Factor Associations 2026
Set type: transcription factor
Association: gene-transcription factor associations from automated text-mining of biomedical literature
Measurement: association by text-mining

Genes (31):
ADAMTS5 CALCOCO1 CALCRL CASP4 CCDC146 CPEB2 CREB5 CTSK DACH1 DCDC1 DUSP8 ESR2 GABRE GBP1 H2BC5 H4C5 HSPB8 ILK KLF8 MAP1B MGAT4A MSS51 NEXN PCDH10 PCOLCE
PRSS22 SATB1 SPACDR TLR3 TXNIP YPEL1

Study: PMC11295044
